developmental and epileptic encephalopathy 67
Drosophila melanogaster, Alliance of Genome Resources disease annotations

A developmental and epileptic encephalopathy characterized by onset in the first months of lifes of seizures, global developmental delay with impaired motor and intellectual development, poor or absent speech, movement disorders, and stereotypic or autistic behavior that has material basis in heterozygous mutation in the CUX2 gene on chromosome 12q24.11-q24.12.

Identifier: DOID:0112203
Synonyms: CUX2-related condition; DEE67; early infantile epileptic encephalopathy 67; EIEE67
Parent terms: is a early infantile epileptic encephalopathy; is a autosomal dominant disease; is a developmental and epileptic encephalopathy
Evidence codes: IEA electronic annotation

Associated genes (1):
- ct (cut): implicated via orthology, IEA based on CUX2 (Hsa)
